mRNA cis splicing, via spliceosome (GO:0045292)
Caenorhabditis elegans, WormEnrichr library GO Biological Process 2018

Set type: genes annotated to a Gene Ontology biological process

Genes (12):
cwc-15 prp-39 rbd-1 rsp-2 rsp-3 rsp-4 rsp-6 snrp-3 snu-66 swp-1 wbp-11 Y57G11A.5
